# EDF1

Organism: Homo sapiens
Source: miEAA, miRTarBase mature

microRNAs (10):
- hsa-miR-1-3p
- hsa-miR-1207-3p
- hsa-miR-149-5p
- hsa-miR-18a-3p
- hsa-miR-296-3p
- hsa-miR-383-5p
- hsa-miR-615-3p
- hsa-miR-6783-5p
- hsa-miR-92b-3p
- hsa-miR-99b-5p
